TMEM98 (Homo sapiens): relations recorded in curated interaction databases

TMEM98 interacts with ATP1B3 (IntAct/BioGRID) [PMID 32296183]; BMPR1A (BioGRID) [PMID 33961781]; CD320 (BioGRID) [PMID 33961781]; CKM (BioGRID) [PMID 33961781]; ERGIC2 (BioGRID) [PMID 33961781]; GJB1 (IntAct/BioGRID) [PMID 32296183]; GMCL1 (BioGRID) [PMID 33961781]; GOLM1 (IntAct/BioGRID) [PMID 32296183]; HNRNPL (BioGRID) [PMID 28611215]; HTR6 (IntAct/BioGRID) [PMID 28298427]; MUC1 (IntAct/BioGRID) [PMID 32296183]; PTPRU (BioGRID) [PMID 33961781]; RABEPK (IntAct/BioGRID) [PMID 21900206]; SGTA (IntAct/BioGRID) [PMID 32296183]; STOM (IntAct/BioGRID) [PMID 32296183]; STX6 (BioGRID) [PMID 33961781]; STX7 (BioGRID) [PMID 33961781]; STX8 (BioGRID) [PMID 33961781]; SUSD3 (IntAct/BioGRID) [PMID 32296183]; TNNT1 (IntAct/BioGRID) [PMID 21900206]; VAMP3 (BioGRID) [PMID 33961781]; VAMP8 (BioGRID) [PMID 33961781].